# Paneth cell, Colon

Organism: Homo sapiens
Source: CellMarker 2.0
Tissue: Colon
Condition: normal

Marker genes (1):
- DEFA5 (defensin alpha 5): experiment (PMID 32561494)

Cell Ontology: CL:0000510
Papers: Decreased Colonic Activin Receptor-Like Kinase 1 Disrupts Epithelial Barrier Integrity in Patients With Crohn's Disease. Cellular and molecular gastroenterology and hepatology 2020 (PMID 32561494)
